# CAKI2

Organism: Homo sapiens
Source: Harmonizome dataset CCLE Cell Line Gene CNV Profiles
Set type: cell line
Association: gene-cell line associations by copy number variation of gene across cell lines
Measurement: copy number variation by microarray

High copy number (427):
PAWR, CCDC59, MIR618, NAV3, LIN7A, MIR1252, METTL25, SPACA5, NTS, MIR617, PPP1R12A, OTOGL, RASSF9, SPACA5B, ALX1, MKRN9P, MIR4699, ACSS3, TSPAN19, SYT1, PTPRQ, MYF5, SLC6A15, MYF6, LRRIQ1,
PPFIA2, ZDHHC17, CSRP2, MGAT4C, BBS10, OSBPL8, TMTC2, RARS1, FBLL1, MIR103B1, PANK3, MIR103A1, WWC1, FBXW11, PHLDA1, NAP1L1, C3orf80, IFT80, MIR16-2, MIR15B, SMC4, IL12A, KICS2, CARTPT, PARGP1,
PARG, SCHIP1, IQCJ-SCHIP1, GLIPR1L2, GLIPR1L1, C12orf56, CAPS2, CCDC7, KCNC2, HELB, IRAK3, XPOT, ATXN7L3B, LINC02389, PYDC2, KRR1, GLIPR1, LOC100507377, CCDC50, TRHDE, TBC1D30, UTS2B, OSTN, LEMD3, SRGAP1,
MIR548C, MIR548Z, GNS, TBK1, MSRB3, ZNF285, LLPH, TMBIM4, PCMT1, RASSF3, MRC1, DYRK2, IL22, WIF1, IL26, IFNG, RPSAP52, CAND1, TSPAN8, HMGA2, PCDH15, SAXO6, SNORA70G, RAP1B, HAPSTR1,
GRIP1, TMEM186, CARHSP1, PMM2, CDR2, PDZD9, UQCRC2, PTPRR, LOC100507250, SLC9A9, PTPRB, TPSG1, TPSB2, TPSAB1, GNPTG, TSR3, BAIAP3, C1QTNF8, UBE2I, TPSD1, CACNA1H, KCNMB4, ABAT, SSTR5, SSTR5-AS1,
MOSMO, VWA3A, EEF2K, RABGAP1L, SOX8, LMF1, YEATS4, CPSF6, MIR1279, LYZ, TMEM114, METTL22, CRAMP1, UNKL, OTOA, LOC283914, CNOT2, NUP107, CIAO3, ANTKMT, METRN, CCDC78, HAGHL, MIR3177, JPT2,
FBXO38, TMEM204, UQCC4, PRR25, GNG13, CHTF18, MIR662, RRN3P1, RPUSD1, FZD7, SUMO1, ORC2, NIF3L1, FAM234A, ARHGDIG, RGS11, USP7, BEST3, FRS2, LRRC10, CCT2, MIR3913-2, MIR3913-1, FBXL16, IFT140,
HTR4, CCDC154, CLCN7, MPG, PRSS27, MSLN, OR2C1, ZSCAN32, ZNF174, MTRNR2L4, ZNF597, NAA60, C16orf90, MIR4516, SNORD60, MIR3180-5, RAB26, CASP8, FLACC1, SNORD70, CLK1, PPIL3, PDIA2, SLC35E3, NHLRC4,
RAB3IP, NLRC3, MIR1225, PKD1, PIGQ, MIR3176, MIR5587, LINC00235, NME4, PGAP6, LOC100134368, PRR35, DECR2, CAPN15, AXIN1, WFIKKN1, MCRIP2, METTL26, WDR90, PTX4, JMJD8, RHBDL1, RHOT2, STUB1, WDR24,
NUBP2, SPSB3, IGFALS, HAGH, EME2, MRPS34, NME3, TELO2, TEDC2, TBC1D24, NTN3, MIR3178, MAPK8IP3, CEMP1, AMDHD2, ATP6V0C, CCNF, ABCA17P, MEFV, OR1F1, ZNF200, OR1F2P, IFT38, LINC00921, ZNF263,
ZNF75A, TIGD7, TMEM237, ALS2, MLST8, TRAF7, CASKIN1, SNORA10, RPS2, SNORA78, SNHG9, SNORA64, SNORD11, SNORD11B, MSRB1, NDUFB10, RPL3L, NTHL1, ZNF598, NHERF2, NPW, SYNGR3, GFER, TBL3, NOXO1,
RNF151, HS3ST6, FAHD1, LINC00254, STRADB, TRAK2, POLR3E, MEIOB, CASP10, LUC7L, SLX4, BRICD5, PGP, ECI1, DNASE1L2, E4F1, DNASE1, MRPL28, RAB11FIP3, ZSCAN10, ZNF205, ZNF205-AS1, ZNF213, SRRM2, ELOB,
PRSS21, SRRM2-AS1, FLYWCH2, PRSS41, PRSS30P, ZG16B, PRSS33, FLYWCH1, KREMEN2, RAB40C, PRSS22, NOP58, MPP4, CDK15, POLR3K, CFLAR-AS1, CFLAR, NDUFB3, MIR940, RNPS1, MIR4717, MIR3677, ABCA3, TSC2, EPHA3,
CLDN6, CLDN9, HCFC1R1, TNFRSF12A, GREP1, PKMYT1, PAQR4, BICDL2, MMP25, LOC100128770, THOC6, IL32, HYCC2, CATSPERT, SLIT3, MDM2, CPM, SNRNP25, CREBBP, TRAP1, NPRL3, RHBDF1, ADCY9, SMIM22, ROGDI,
NPIPB5, RRN3P3, GLYR1, UBN1, SMG1P1, VASN, PAM16, CORO7, CORO7-PAM16, SPANXA2-OT1, HBQ1, HBM, HBA2, HBA1, OTOAP1, DNAAF8, SEPTIN12, ZNF500, UBALD1, C16orf96, DNAJA3, GLIS2, SOWAHC, LIMS1, HERC2P2,
SULT1C3, TRHDE-AS1, NUDT16L1, MGRN1, FIGNL2, SCN8A, CDIP1, NMRAL1, HMOX2, ACVRL1, THAP2, ZFC3H1, FAABTP, SLC5A7, NAGPA-AS1, LARP4, LOC100507501, TFAP4, SRL, SEPTIN10, ECRG4, UXS1, SULT1C4, SULT1C2, SULT1C5P,
NAGPA, LOC652276, GPD1, COX14, CERS5, CCDC138, RANBP2, EDAR, ANKS3, ANKRD33, FAM186A, MRS2P2, TBC1D15, LIMA1, MIR1293, TAMALIN, TPH2, ACVR1B, ATG101, NR4A1, MUCL1, PDPK1, RAB21, FLJ42627, ALG1,
EEF2KMT, C16orf89

Low copy number (289):
ABI3BP, JAK1, NEGR1-IT1, RAVER2, XPR1, OXR1, NEGR1, TLE2, APCDD1, AFG1L, CLNK, PLXNC1, CYLC2, ASTN2-AS1, MIR548W, FIRRE, FLT1, DYNC2H1, PPM1L, RNF19A, CLDN10, CLDN10-AS1, TCF4, AGBL4, F3,
FEZ1, PUS3, HYLS1, PATE4, STT3A, PATE2, PATE1, ACRV1, CHEK1, PATE3, MIR3167, KIRREL3-AS3, RPUSD4, SIRAL1, SRPRA, FOXRED1, GSEC, DDX25, EI24, SLC44A3, KIRREL3-AS2, ST3GAL4, TIRAP, DCPS, ADAMTS15,
ZBTB44, ST14, NFRKB, APLP2, TMEM45B, PRDM10-DT, PRDM10, SENCR, KCNJ1, RMST, FLI1, CDON, ASTN2, KCNJ5-AS1, ANO10, ARHGAP32, GGT7, KCNJ5, LOC401134, SNX19, SPOCK1, MIR4322, EIF3G, S1PR2, DNMT1,
SNORD105, SNORD105B, P2RY11, SHFL, ACAD8, THYN1, JAM3, VPS26B, BARX2, ADAMTS8, SPATA19, B3GAT1, RDH8, NCAPD3, GLB1L3, LPP, YAP1, SHANK2-AS1, MIR1181, MIR3664, CDC37, TYK2, PPAN-P2RY11, PPAN, C3P1,
PDE4A, GLB1L2, ZNF414, ADAMTS10, PRAM1, SPAG16, TMEM236, CDKN2D, KRI1, MIR1238, ATG4D, S1PR5, MIR511, IGSF9B, MIR4697, LOC285762, MBD3L1, MUC16, OR7G1, OR7G3, OR7G2, OR1M1, RPS28, ZNF558, NDUFA7,
ACTL9, OR2Z1, MRPL4, ZGLP1, FDX2, RAVER1, ICAM1, COL5A3, FBXL12, ZNF846, ZNF699, ZNF177, OR7E24, ZNF559-ZNF177, ZNF559, ANGPTL6, OR7D4, ZNF812P, ZNF561-AS1, ZNF561, ZNF266, ZNF562, CD320, OR7D2, UBL5,
PIN1, ZNF426, AP1M2, QTRT1, SLC44A2, MARCHF2, RAB11B, ANGPTL4, RAB11B-AS1, MIR4999, HNRNPM, CERS4, TP53AIP1, ZNF121, ICAM4, ICAM5, ZNF560, LOC100128239, ILF3-DT, KANK3, MYO1F, B3GAT1-DT, OLFM2, ICAM3, SUMF1,
LSAMP, OR51A2, CLEC4G, CD209, CLEC4GP1, ILF3, OR4C11, LINC00221, SMARCA1, TAFA4, FCER2, TRAPPC5, MCEMP1, RETN, PCP2, PET100, STXBP2, CLEC4M, XAB2, MIR3690, SLC25A6, IL3RA, CRLF2, CSF2RA, ASMTL-AS1,
ASMTL, P2RY8, ASMT, AKAP17A, LOC100128573, TNR, EVI5L, LYPLA2P2, FLJ22184, CAMSAP3, PPP2R3B, LINC00685, GTPBP6, PLCXD1, CCL25, OR51A4, MBD3L2, MBD3L3, MBD3L4, MBD3L5, ZNF557, SAXO5, ZNF358, CTXN1, TIMM44,
FLJ25758, ARHGEF18, MCOLN1, PEX11G, ZNF317, ELAVL1, LRRC8E, TGFBR3L, SNAPC2, SHOX, FBN3, ACSBG2, INSR, ALKBH7, PSPN, CLPP, PKNOX2, KIRREL3, VMAC, CAPS, ACER1, MLLT1, GTF2F1, KHSRP, MIR3940,
HJURP, MSL3B, NEU2, ADGRE4P, SH2D3A, GPR108, TRIP10, ZMIZ1, TNFSF14, LOC100128568, RANBP3, ETS1, KCNG2, TUBB4A, DENND1C, CRB3, MAP2K7, SPP2, SLC25A41, SLC25A23, RFX2, LOC100286922, SCARNA5, SCARNA6, SAG,
PNPLA6, VAV1, C3, CD70, TNFSF9, KEAP1, SLC25A24, ARL4C, UGT1A1, OR2T34, USP40, ATG16L1, DNAJB3P, FGF19
